adventitia of uterus
Mus musculus, Alliance of Genome Resources curated wild-type expression

Identifier: EMAPA:29925
Parent terms: part of uterus
Aspect: anatomical structure

Genes expressed here (1):
- Fgf2 (fibroblast growth factor 2): (TS28, immunohistochemistry) PMID:7734143
